Organism: Homo sapiens
Source: miEAA, GO Annotations indirect mature

microRNAs (28):
- hsa-miR-1207-5p
- hsa-miR-1237-5p
- hsa-miR-1321
- hsa-miR-2277-5p
- hsa-miR-3148
- hsa-miR-3184-5p
- hsa-miR-423-5p
- hsa-miR-4270
- hsa-miR-4441
- hsa-miR-4488
- hsa-miR-4649-5p
- hsa-miR-4688
- hsa-miR-4697-5p
- hsa-miR-4739
- hsa-miR-4756-5p
- hsa-miR-4763-3p
- hsa-miR-486-3p
- hsa-miR-5090
- hsa-miR-570-3p
- hsa-miR-6721-5p
- hsa-miR-6729-5p
- hsa-miR-6743-5p
- hsa-miR-6754-5p
- hsa-miR-6775-5p
- hsa-miR-6805-5p
- hsa-miR-7106-5p
- hsa-miR-744-5p
- hsa-miR-766-5p

microRNA set: positive regulation of optic nerve formation (GO:2000597)
